floor plate morphogenesis
Rattus norvegicus, Gene Ontology annotations

The process in which the anatomical structure of the floor plate is generated and organized.

Identifier: GO:0033505
Parent terms: is a embryonic morphogenesis; is a tissue morphogenesis; part of floor plate development
Child terms with annotated genes: floor plate formation (3)
Aspect: biological process
Evidence codes: ISO sequence orthology

Genes annotated directly (1):
- Nodal (nodal growth differentiation factor): acts upstream of or within, ISO

Further genes annotated to more specific terms (3):
- Cdk20 (cyclin-dependent kinase 20)
- Ift38 (intraflagellar transport 38)
- Gli2 (GLI family zinc finger 2)
